# Hippo-Merlin Signaling Dysregulation

Organism: Homo sapiens
Source: miEAA, miRPathDB WikiPathways mature

microRNAs (63):
hsa-let-7a-5p hsa-let-7c-5p hsa-miR-101-3p hsa-miR-1199-3p hsa-miR-124-5p hsa-miR-125b-1-3p hsa-miR-125b-5p hsa-miR-133a-3p hsa-miR-133b hsa-miR-134-5p hsa-miR-135a-5p hsa-miR-138-5p hsa-miR-143-3p hsa-miR-144-5p hsa-miR-145-5p hsa-miR-150-3p hsa-miR-152-3p hsa-miR-155-5p hsa-miR-15b-5p hsa-miR-16-5p hsa-miR-194-5p hsa-miR-199a-3p hsa-miR-199a-5p hsa-miR-200c-3p hsa-miR-203a-3p
hsa-miR-204-5p hsa-miR-206 hsa-miR-218-5p hsa-miR-223-3p hsa-miR-224-5p hsa-miR-2392 hsa-miR-24-1-5p hsa-miR-296-5p hsa-miR-29a-3p hsa-miR-30a-5p hsa-miR-30c-5p hsa-miR-323a-3p hsa-miR-330-5p hsa-miR-34a-3p hsa-miR-34a-5p hsa-miR-34b-5p hsa-miR-34c-5p hsa-miR-365a-3p hsa-miR-371a-3p hsa-miR-379-5p hsa-miR-380-5p hsa-miR-449a hsa-miR-4799-5p hsa-miR-487b-3p hsa-miR-494-3p
hsa-miR-5090 hsa-miR-542-5p hsa-miR-563 hsa-miR-630 hsa-miR-668-3p hsa-miR-6775-5p hsa-miR-7-1-3p hsa-miR-708-5p hsa-miR-7109-3p hsa-miR-744-5p hsa-miR-9-3p hsa-miR-9-5p hsa-miR-96-5p
